# negative regulation of programmed necrotic cell death

Organism: Canis lupus familiaris
Source: Gene Ontology annotations
Aspect: biological process
Evidence codes: IEA electronic annotation

Any process that decreases the frequency, rate or extent of programmed necrotic cell death.

Genes annotated directly (2):
- HSF4 (heat shock transcription factor 4): involved in, IEA
- NUPR1 (nuclear protein 1, transcriptional regulator): involved in, IEA

Further genes annotated to more specific terms (8):
- ARHGEF2 (Rho/Rac guanine nucleotide exchange factor 2)
- BIRC2 (baculoviral IAP repeat containing 2)
- BIRC3 (baculoviral IAP repeat containing 3)
- CASP8 (caspase 8)
- CAV1 (caveolin 1)
- MUTYH (mutY DNA glycosylase)
- PELI1 (pellino E3 ubiquitin protein ligase 1)
- SLC25A4 (solute carrier family 25 member 4)

Identifier: GO:0062099
Parent terms: is a negative regulation of programmed cell death; is a regulation of programmed necrotic cell death
Regulates: negatively regulates programmed necrotic cell death
Child terms with annotated genes: negative regulation of necroptotic process (8)
